Lowe oculocerebrorenal syndrome
Homo sapiens, Enrichr library Rare Diseases AutoRIF Gene Lists

Set type: genes associated with a disease
Resource: https://amp.pharm.mssm.edu/geneshot/

Genes (107):
AFP ANXA2 APOE APPL1 ARF1 ARF6 ARX ASPM ATR BAD CA2 CDC42 CETP CGA CHAT CIT CLC CLCN4 CLCN5 CLCN6 CLTRN COG4 COIL CTNS CYP1A1
DCX DENND1A FGF23 FIG4 G6PD GAL GLI1 GOLGA5 GPR161 GRB2 HK2 HP HYDIN IGF2R IL2RA INPP4A INPP4B INPP5A INPP5B INPP5D INPP5E INPPL1 INS LRP2 M6PR
MAK MECP2 MKI67 NEB OCRL PACSIN2 PAFAH1B1 PAK3 PALLD PHETA1 PHETA2 PIKFYVE PIP POLE PQBP1 PRKN PTEN PTH RAB1B RAB2B RAB32 RAB35 RAB5A RAB6A RAB8A
RAC1 RET RHO RHOA RHOG SCD SCRN1 SETX SIRT3 SIX2 SLC34A1 SLC34A3 SLC9A6 SMO SMS SNX9 SRC SRI STC1 TG TGOLN2 TJP1 TJP2 TJP3 TLR9
TNF TRPV4 TRPV6 VPS35 WASL WIPF1 XG
